Set: 12610208-Figure1-1
Species: Homo sapiens
Database: Harmonizome dataset GeneSigDB Published Gene Signatures
Study: PMID:12610208
Link: http://genesigdb.org/genesigdb/signaturedetail.jsp?signatureId=12610208-Figure1-1
Set type: PubMedID
Association: gene-PubMedID associations by PubMedID of publication reporting gene signature
Measurement: association by data aggregation

Genes (21):
- ACTC1 (actin alpha cardiac muscle 1)
- ADAM11 (ADAM metallopeptidase domain 11)
- ADNP (activity dependent neuroprotector homeobox)
- APOBEC3B (apolipoprotein B mRNA editing enzyme catalytic subunit 3B)
- ATP5F1B (ATP synthase F1 subunit beta)
- COL6A2 (collagen type VI alpha 2 chain)
- CYP1A1 (cytochrome P450 family 1 subfamily A member 1)
- JUNB (JunB proto-oncogene, AP-1 transcription factor subunit)
- KDM6A (lysine demethylase 6A)
- MCF2 (MCF.2 cell line derived transforming sequence)
- PNOC (prepronociceptin)
- RPL15 (ribosomal protein L15)
- RPL19 (ribosomal protein L19)
- RPL31 (ribosomal protein L31)
- RPP30 (ribonuclease P/MRP subunit p30)
- RPS13 (ribosomal protein S13)
- RPS4X (ribosomal protein S4 X-linked)
- RPS5 (ribosomal protein S5)
- SPRY1 (sprouty RTK signaling antagonist 1)
- TANK (TRAF family member associated NFKB activator)
- UBA52 (ubiquitin A-52 residue ribosomal protein fusion product 1)
